Organism: Homo sapiens
Source: ChEA3 tissue library, other lower GI
Content: genes co-expressed with the factor in samples of this tissue

Co-expressed genes (300):
EGR1, NR4A1, ZFP36, JUNB, ATF3, JUND, KLF2, CSRNP1, BTG2, DUSP1, JUN, PER1, NR4A3, CCN1, C11orf96, CH507-42P11.8, PPP1R15A, FOS, CTSG, RP11-96J15.1, RP11-761N21.2, DPT, ITIH5, LMNA, GEM,
DNM1P28, EGR2, KLF4, TPSAB1, TRIB1, CEBPD, APOLD1, EGR3, HDC, MAS1L, CPA3, NR4A2, RTP5, CMA1, EEF1DP5, SOCS3, KDM6B, IRF1, DUSP8, SEMA3B, MIDN, HES4, MAP3K14, ADCYAP1, CXCL2,
NFKBIA, TBC1D3K, PLXNB3, SMYD1, RCAN1, RP4-641G12.4, DEFA5, AC255361.1, KDM5D, CCN2, TPSB2, NFKB2, PRIMA1, BCL3, TNFAIP3, IER2, CEBPB, PDLIM3, MMP19, GPR17, DUSP5, PIM1, CSF1, WNT9A, PPP1R10,
CCL21, HAS1, RPL30P4, HSPB8, SLC8A2, MAFK, BHLHE40, NFATC1, TNXB, DDX3Y, NPAS4, AC234582.2, TDRD10, RGS1, GALR2, RHOB, IQCJ-SCHIP1, TPPP, HMCN2, ARHGAP4, USP9YP2, CNGA3, HBEGF, RNF122, AOC3,
ADAMTS14, GADD45B, MAFF, KCNQ4, C1QTNF3, RPL6P5, NTM, ITPKB, TAMALIN, HRH3, RTL3, TSPAN11, GPR31, CCL2, FGF16, BOC, SLC34A3, RP11-641D5.1, FCER2, EBF2, MAS1LP1, DNASE1, CD74, TNK2, DPEP1,
ZC3H3, MRGPRD, DEFA6, DEFA4, IRF2BPL, IGHD, RBPMS2, KRT28, PRG3, PCP4L1, MYH11, CD34, SIK1, CYCSP39, PKD1P1, NFASC, ASB2, ACKR3, EMP1, C7, CSF1R, MMP23A, TMC8, SLC25A25, MCF2L,
PPIAP9, CES5A, PLA2G2A, HOXC8, FAM193B, IRF8, SIPA1, PLN, PLCB2, NPIPA3, ACE, ZSCAN18, RP11-72I8.2, LILRB5, CRY2, TPSD1, IL10RA, METRNL, ITGA7, TSPAN18, MIDEAS, RPL23P4, EHBP1L1, SPEG, IL4R,
MICAL3, ABHD17A, SLC18A3, URAD, RALGDS, SOX10, HELZ2, MMP23B, CD209, CASQ2, IER3, TLR12P, SLC25A47P1, CPO, UBA7, ATOH1, HOXC6, AQP1, RP11-64B16.2, NFKBID, HLA-DPA1, MEOX1, ICAM1, RLBP1, VEGFD,
CD19, EGLN1P1, SLC29A1, SELE, NGFR, ZNF331, CNN2P2, CD79A, FHL1, NTSR1, TTC24, LINGO3, PLIN4, C1QA, TUBB2A, RP4-640E24.1, SLC23A1, CYTH1, GAS7, HMX1, IL32, EFHD2, KCNA1, MICALL2, SIGLEC1,
PIM3, NLRP1, LORICRIN, TNXA, ARC, NPEPL1, WNT11, LIMS2, CCL11, CEBPE, EIF4HP1, PLEKHG4, RPL7P55, CSRP1, CCDC69, PDGFB, CST3, GATA1, NKX2-3, ZC3H12A, NDUFB4P5, KRT1, PLP1, NAALADL1, OR10V1,
CCL4L2, PRODH, GSDMD, DEF6, RPL36AP51, VPREB1, RASSF5, DES, FTH1P15, PGLYRP4, CLEC10A, SLC12A7, PGM5, RGMA, MIB2, KLF6, TNFRSF14, ACHE, RNF224, NPPC, SLCO2B1, OR2B11, RP11-438L7.3, JDP2, SHBG,
CNN1, LTB, ERF, MT-ND2, TAGLN, C1QC, MCAM, DPYSL3, DMPK, CD22, H1-10, TP53INP2, PI16, ATP1A2, LENG8, PXDC1, SRF, COL5A3, ALDOB, RFPL4AL1, PECAM1, HLA-C, LDHAP4, ZMIZ2, VSIR

Transcription factor: FOSB (FosB proto-oncogene, AP-1 transcription factor subunit)
